GO term: blood coagulation, common pathway
Species: Rattus norvegicus
Database: Gene Ontology annotations
Description: A protein activation cascade that contributes to blood coagulation and consists of events leading from the formation of activated Factor Xa by either the intrinsic or extrinsic pathway, to the formation of active thrombin, the cleavage of fibrinogen by thrombin, and the formation of cleaved fibrin into a stable multimeric, cross-linked complex.
Identifier: GO:0072377
Parent terms: is a protein activation cascade; part of blood coagulation, fibrin clot formation
Aspect: biological process
Evidence codes: IBA biological aspect of ancestor; ISO sequence orthology

Genes annotated directly (2):
- Fga (fibrinogen alpha chain): involved in, IBA; ISO
- F2 (coagulation factor II, thrombin): involved in, ISO
